# acetylcholine-gated channel complex

Organism: Sus scrofa
Source: Gene Ontology annotations
Aspect: cellular component
Evidence codes: IBA biological aspect of ancestor; IEA electronic annotation

A homo- or hetero-pentameric protein complex that forms a transmembrane channel through which ions may pass in response to acetylcholine binding.

Genes annotated directly (5):
- CHRNA10 (cholinergic receptor nicotinic alpha 10 subunit): part of, IEA
- CHRNA6 (cholinergic receptor nicotinic alpha 6 subunit): part of, IBA
- CHRNA7 (cholinergic receptor nicotinic alpha 7 subunit): part of, IBA
- CHRNA9 (cholinergic receptor nicotinic alpha 9 subunit): part of, IEA
- CHRNG (cholinergic receptor nicotinic gamma subunit): part of, IBA

Genes annotated directly: part of, IBA; IEA (10):
- CHRNA1 (cholinergic receptor nicotinic alpha 1 subunit)
- CHRNA2 (cholinergic receptor nicotinic alpha 2 subunit)
- CHRNA3 (cholinergic receptor nicotinic alpha 3 subunit)
- CHRNA4 (cholinergic receptor nicotinic alpha 4 subunit)
- CHRNA5 (cholinergic receptor nicotinic alpha 5 subunit)
- CHRNB1 (cholinergic receptor nicotinic beta 1 subunit)
- CHRNB2 (cholinergic receptor nicotinic beta 2 subunit)
- CHRNB3 (cholinergic receptor nicotinic beta 3 subunit)
- CHRND (cholinergic receptor nicotinic delta subunit)
- LOC100512810 (acetylcholine receptor subunit epsilon)

Identifier: GO:0005892
Synonyms: nicotinic acetylcholine-gated receptor-channel complex
Parent terms: is a monoatomic ion channel complex; is a plasma membrane signaling receptor complex
